Organism: Homo sapiens
Source: Enrichr library lncHUB lncRNA Co-Expression
Set type: genes whose expression correlates most with the named gene across public RNA-seq samples
Resource: https://amp.pharm.mssm.edu/lnchub/

Genes (100):
VWA8, KLF3, EFCAB14, MTM1, SCAPER, ALG11, COG3, RNF111, TM9SF3, FAM120A, ARHGAP19-SLIT1, PDCD6IP, SETX, LCOR, ATP8B1, SEC24A, RASEF, KIF13A, SH3BGRL2, GOLGA4, USP38, APPL2, GCC2, SBF2, BLTP3B,
EPB41L4B, PRDM10, TBC1D12, ERICH6B, AKAP11, ATP9A, ASXL2, UBR1, MARVELD2, ARMH3, TRIP11, PHLPP2, RAPH1, VPS13D, BLTP1, DNMBP, EVI5, SEC24B, SLK, ARHGAP32, SPG11, PPARA, DENND4C, SLC35A3, SHLD2,
GBF1, UBR3, STX17, ASH1L, FUBP3, FAM120A2P, UTP14C, ACBD5, DOP1A, USP54, PIK3C2A, FOXO3B, OSBP, TJP2, ZZEF1, TNKS2, RBM47, RFFL, ARHGAP5, EEA1, PDPK1, EIF3A, TJP1, ELF1, GIGYF2,
IDE, NF1, PALS1, MED13, ZFP91-CNTF, WDR44, NUDT4B, ERCC6L2, SETD7, DPP8, AFF4, EP300, JMJD1C, IKZF5, ZXDA, ARFGEF2, USF3, KLHL28, ARHGAP12, PARP4, TAF1L, TAOK3, EXOC6, CCDC186, DDI2

Gene list: DNMBP-AS1
